Organism: Rattus norvegicus
Source: Rat Genome Database, Mammalian Phenotype annotations

Genes whose perturbation gives this phenotype (1):
- Vwf (von Willebrand factor): PMID:31989086

Phenotype: decreased circulating von Willebrand factor level
reduced blood level of the large multimeric glycoprotein produced by vascular endothelial cells and megakaryocytes that chaperones blood coagulation cofactor factor VIII and tethers platelets to the injured blood vessel wall
Identifier: MP:0031164
Synonyms: reduced circulating VWF level; reduced circulating vWF level
Parent terms: is a decreased circulating protein level; is a abnormal circulating von Willebrand factor level
